# presumptive vas deferens

Organism: Drosophila melanogaster
Source: Alliance of Genome Resources curated wild-type expression

Region of the anterior lobe and ventral lateral region of the male genital disc that will develop into the vas deferens.

Genes expressed here (2):
- bnl (branchless): (wandering third instar larval stage, immunohistochemistry) PMID:21343364
- htl (heartless): (pupal stage P6, in situ reporter) PMID:29122742

Identifier: FBbt:00110681
Parent terms: is a anlage; part of male genital primordium (male)
